Organism: Bos taurus
Source: Gene Ontology annotations
Aspect: molecular function
Evidence codes: IEA electronic annotation

Genes annotated directly (2):
- BHMT2: enables, IEA
- BHMT: enables, IEA

Further genes annotated to more specific terms (6):
MTR, KMT2A, MGMT, TMT1B, DNMT3A, TPMT

GO term: S-methyltransferase activity
Catalysis of the transfer of a methyl group to the sulfur atom of an acceptor molecule.
Identifier: GO:0008172
Parent terms: is a methyltransferase activity
Child terms with annotated genes: methylated-DNA-[protein]-cysteine S-methyltransferase activity (1); thiopurine S-methyltransferase activity (1); methionine synthase activity (1); thiol S-methyltransferase activity (1); betaine-homocysteine S-methyltransferase activity (2); S-methylmethionine-homocysteine S-methyltransferase activity (1); protein-cysteine methyltransferase activity (2)
